Organism: Mus musculus
Source: Gene Ontology annotations
Aspect: biological process
Evidence codes: IDA direct assay; IEA electronic annotation; IMP mutant phenotype; ISO sequence orthology

Genes annotated directly (3):
- Gps2 (G protein pathway suppressor 2): involved in, IDA PMID:29499132
- Atg13 (autophagy related 13): involved in, IMP PMID:21855797
- Ulk1 (unc-51 like kinase 1): involved in, IMP PMID:21855797

Genes annotated directly: involved in, IEA; ISO (4):
- Ambra1 (autophagy/beclin 1 regulator 1)
- Atg14 (autophagy related 14)
- Becn1 (beclin 1, autophagy related)
- Sqstm1 (sequestosome 1)

GO term: response to mitochondrial depolarisation
Any process that results in a change in state or activity of a cell (in terms of movement, secretion, enzyme production, gene expression, etc.) in response to the depolarization of one or more mitochondria.
Identifier: GO:0098780
Parent terms: is a cellular response to stress
